Wnt signaling pathway
Homo sapiens, Rat Genome Database Pathway Ontology annotations

The secreted glycoproteins of the Wnt family regulate a wide spectrum of developmental processes and they are also playing important roles in the adult organism. Deregulation of Wnt cascades has oncogenic effects and is responsible for tumorigenesis in adults.

Identifier: PW:0000008
Parent terms: is a signaling pathway pertinent to development; is a glycoprotein signaling pathway
Child terms with annotated genes: Wnt signaling, canonical pathway (76); Wnt signaling, non-canonical pathway (44); altered Wnt signaling pathway (8)
Evidence codes: IEA electronic annotation; ISO sequence orthology; TAS traceable author statement

Genes annotated directly (7):
- CDK15 (cyclin dependent kinase 15): ISO PMID:23095888
- DVL1 (dishevelled segment polarity protein 1): IEA from KEGG; ISO
- DVL2 (dishevelled segment polarity protein 2): IEA from KEGG; ISO
- DVL3 (dishevelled segment polarity protein 3): IEA from KEGG; ISO
- WNT1 (Wnt family member 1): IEA from KEGG; ISO PMID:9353119
- WNT10A (Wnt family member 10A): TAS; IEA from KEGG; ISO PMID:17286598
- WNT3 (Wnt family member 3): TAS; IEA from KEGG; ISO

Genes annotated directly: TAS; IEA from KEGG (16):
- WNT5B (Wnt family member 5B)
- WNT11 (Wnt family member 11)
- WNT5A (Wnt family member 5A)
- WNT2 (Wnt family member 2)
- WNT7B (Wnt family member 7B)
- WNT8A (Wnt family member 8A)
- WNT6 (Wnt family member 6)
- WNT10B (Wnt family member 10B)
- WNT16 (Wnt family member 16)
- WNT9A (Wnt family member 9A)
- WNT8B (Wnt family member 8B)
- WNT3A (Wnt family member 3A)
- WNT4 (Wnt family member 4)
- WNT9B (Wnt family member 9B)
- WNT7A (Wnt family member 7A)
- WNT2B (Wnt family member 2B)

Genes annotated directly: IEA from KEGG (127):
- FZD10 (frizzled class receptor 10)
- CSNK1A1L (casein kinase 1 alpha 1 like)
- TCF7L1 (transcription factor 7 like 1)
- PPARD (peroxisome proliferator activated receptor delta)
- CTBP1 (C-terminal binding protein 1)
- RAC1 (Rac family small GTPase 1)
- GSK3B (glycogen synthase kinase 3 beta)
- PPP3CA (protein phosphatase 3 catalytic subunit alpha)
- PRKCG (protein kinase C gamma)
- CAMK2G (calcium/calmodulin dependent protein kinase II gamma)
- CREBBP (CREB binding lysine acetyltransferase)
- NFATC2 (nuclear factor of activated T cells 2)
- PLCB1 (phospholipase C beta 1)
- APC2 (APC regulator of Wnt signaling pathway 2)
- MAP3K7 (mitogen-activated protein kinase kinase kinase 7)
- FZD8 (frizzled class receptor 8)
- CSNK1E (casein kinase 1 epsilon)
- PPP3R2 (protein phosphatase 3 regulatory subunit B, beta)
- PPP2R5A (protein phosphatase 2 regulatory subunit B'alpha)
- FBXW11 (F-box and WD repeat domain containing 11)
- CSNK2A2 (casein kinase 2 alpha 2)
- CACYBP (calcyclin binding protein)
- MAPK8 (mitogen-activated protein kinase 8)
- PRKACA (protein kinase cAMP-activated catalytic subunit alpha)
- JUN (Jun proto-oncogene, AP-1 transcription factor subunit)
- CTBP2 (C-terminal binding protein 2)
- SFRP4 (secreted frizzled related protein 4)
- PRKCB (protein kinase C beta)
- PPP2R1B (protein phosphatase 2 scaffold subunit Abeta)
- PPP3R1 (protein phosphatase 3 regulatory subunit B, alpha)
- AXIN1 (axin 1)
- PSEN1 (presenilin 1)
- PRKACB (protein kinase cAMP-activated catalytic subunit beta)
- RHOA (ras homolog family member A)
- RUVBL1 (RuvB like AAA ATPase 1)
- VANGL2 (VANGL planar cell polarity protein 2)
- NFATC3 (nuclear factor of activated T cells 3)
- CHP2 (calcineurin like EF-hand protein 2)
- NLK (nemo like kinase)
- TBL1X (transducin beta like 1 X-linked)
- WIF1 (Wnt inhibitory factor 1)
- PPP2R5C (protein phosphatase 2 regulatory subunit B'gamma)
- PRICKLE2 (prickle planar cell polarity protein 2)
- SOX17 (SRY-box transcription factor 17)
- CHD8 (chromodomain helicase DNA binding protein 8)
- DKK4 (dickkopf Wnt signaling pathway inhibitor 4)
- CTNNBIP1 (catenin beta interacting protein 1)
- DKK2 (dickkopf Wnt signaling pathway inhibitor 2)
- TCF7L2 (transcription factor 7 like 2)
- CSNK2A1 (casein kinase 2 alpha 1)
- FZD6 (frizzled class receptor 6)
- NFATC1 (nuclear factor of activated T cells 1)
- FZD3 (frizzled class receptor 3)
- EP300 (EP300 lysine acetyltransferase)
- FRAT2 (FRAT regulator of Wnt signaling pathway 2)
- CUL1 (cullin 1)
- ROCK2 (Rho associated coiled-coil containing protein kinase 2)
- PPP2R1A (protein phosphatase 2 scaffold subunit Aalpha)
- SIAH1 (siah E3 ubiquitin protein ligase 1)
- PPP2R5E (protein phosphatase 2 regulatory subunit B'epsilon)
- RBX1 (ring-box 1)
- LEF1 (lymphoid enhancer binding factor 1)
- CAMK2D (calcium/calmodulin dependent protein kinase II delta)
- SFRP5 (secreted frizzled related protein 5)
- MYC (MYC proto-oncogene, bHLH transcription factor)
- AXIN2 (axin 2)
- PRKX (protein kinase cAMP-dependent X-linked catalytic subunit)
- DKK1 (dickkopf Wnt signaling pathway inhibitor 1)
- CXXC4 (CXXC finger protein 4)
- PLCB2 (phospholipase C beta 2)
- TBL1XR1 (TBL1X/Y related 1)
- NKD2 (NKD inhibitor of Wnt signaling pathway 2)
- CAMK2B (calcium/calmodulin dependent protein kinase II beta)
- FZD9 (frizzled class receptor 9)
- SMAD3 (SMAD family member 3)
- SMAD4 (SMAD family member 4)
- PRKACG (protein kinase cAMP-activated catalytic subunit gamma)
- SMAD2 (SMAD family member 2)
- CSNK1A1 (casein kinase 1 alpha 1)
- PPP3CB (protein phosphatase 3 catalytic subunit beta)
- TCF7 (transcription factor 7)
- CER1 (cerberus 1, DAN family BMP antagonist)
- TBL1Y (transducin beta like 1 Y-linked)
- MMP7 (matrix metallopeptidase 7)
- MAPK9 (mitogen-activated protein kinase 9)
- TP53 (tumor protein p53)
- FZD4 (frizzled class receptor 4)
- PRKCA (protein kinase C alpha)
- SFRP2 (secreted frizzled related protein 2)
- PORCN (porcupine O-acyltransferase)
- FOSL1 (FOS like 1, AP-1 transcription factor subunit)
- DAAM1 (dishevelled associated activator of morphogenesis 1)
- NKD1 (NKD inhibitor of Wnt signaling pathway 1)
- LRP5 (LDL receptor related protein 5)
- NFAT5 (nuclear factor of activated T cells 5)
- CAMK2A (calcium/calmodulin dependent protein kinase II alpha)
- LRP6 (LDL receptor related protein 6)
- SFRP1 (secreted frizzled related protein 1)
- DAAM2 (dishevelled associated activator of morphogenesis 2)
- FZD1 (frizzled class receptor 1)
- CCND3 (cyclin D3)
- SENP2 (SUMO specific peptidase 2)
- CTNNB1 (catenin beta 1)
- FRAT1 (FRAT regulator of Wnt signaling pathway 1)
- PPP2R5D (protein phosphatase 2 regulatory subunit B'delta)
- FZD2 (frizzled class receptor 2)
- FZD7 (frizzled class receptor 7)
- ROCK1 (Rho associated coiled-coil containing protein kinase 1)
- PPP2CA (protein phosphatase 2 catalytic subunit alpha)
- CCND1 (cyclin D1)
- CCND2 (cyclin D2)
- BTRC (beta-transducin repeat containing E3 ubiquitin protein ligase)
- NFATC4 (nuclear factor of activated T cells 4)
- PPP2R5B (protein phosphatase 2 regulatory subunit B'beta)
- FZD5 (frizzled class receptor 5)
- PRICKLE1 (prickle planar cell polarity protein 1)
- APC (APC regulator of Wnt signaling pathway)
- RAC3 (Rac family small GTPase 3)
- CSNK2B (casein kinase 2 beta)
- PLCB3 (phospholipase C beta 3)
- SKP1 (S-phase kinase associated protein 1)
- PPP2CB (protein phosphatase 2 catalytic subunit beta)
- PPP3CC (protein phosphatase 3 catalytic subunit gamma)
- RAC2 (Rac family small GTPase 2)
- MAPK10 (mitogen-activated protein kinase 10)
- PLCB4 (phospholipase C beta 4)
- VANGL1 (VANGL planar cell polarity protein 1)

Further genes annotated to more specific terms (42):
CHD7 SOSTDC1 KREMEN1 WLS RSPO4 KREMEN2 SOST GSK3A RANBP3 CELSR1 PTK7 RSPO1 PIP5K1B SMARCA4 YES1 PPARG FLNA CAV1 KLHL12 SCRIB NDP SETDB1 TAB2 CSNK1G1 TMEM67
ZNRF3 RSPO2 FRZB TAB1 RSPO3 ROR2 CDC42 PI4K2A ARRB2 RNF43 TSC2 CTHRC1 CUL3 LGR4 PRKCZ LGR5 MAP3K1
